autophagy variant
Caenorhabditis elegans, WormBase phenotype annotations

Animals exhibit variations in the process by which their cells digest parts of their own cytoplasm, compared to control.

Identifier: WBPhenotype:0000736
Synonyms: autophagy abnormal
Parent terms: is a cell homeostasis metabolism variant
Child terms with annotated genes: autophagy increased (18); autophagy reduced (16); allophagy abnormal (3); mitophagy abnormal (6)

Genes whose perturbation gives this phenotype (23):
- epg-5 (Ectopic P granules protein 5): (allele) WBPaper00036384
- W03C9.5 (PTK2): (allele) WBPaper00040312; (RNAi) WBPaper00040387
- atm-1 (Serine/threonine-protein kinase ATM): (allele) WBPaper00055089
- lbp-5 (Fatty acid-binding protein homolog 5): (RNAi) WBPaper00041973
- rab-7 (Ras-related protein Rab-7a): (allele) WBPaper00040312; (RNAi) WBPaper00040387
- lgg-1 (Protein lgg-1): (allele) WBPaper00040387; (RNAi) WBPaper00029139; (RNAi) WBPaper00040387
- epg-4 (Ectopic P granules protein 4): (allele) WBPaper00036384
- pha-4 (Defective pharyngeal development protein 4): (RNAi) WBPaper00041973
- bec-1 (Beclin homolog): (RNAi) WBPaper00029139; (RNAi) WBPaper00041269; (RNAi) WBPaper00035076
- lbp-3 (Cytosolic fatty-acid binding proteins domain-containing protein;Fatty acid-binding protein homolog 3): (RNAi) WBPaper00041973
- vps-34 (Phosphatidylinositol 3-kinase catalytic subunit type 3): (allele) WBPaper00044390
- atg-7 (Ubiquitin-like modifier-activating enzyme ATG7): (RNAi) WBPaper00040387
- ceh-13 (Homeobox protein ceh-13): (allele) WBPaper00038332
- atg-18 (Autophagy-related protein 18): (allele) WBPaper00040312
- lgg-2 (Protein lgg;Protein lgg-2): (RNAi) WBPaper00040387
- spe-9 (Sperm transmembrane protein 9): (allele) WBPaper00040312
- epg-3 (Ectopic P granules protein 3;Transmembrane protein 49): (allele) WBPaper00036384
- unc-51 (Serine/threonine-protein kinase unc-51): (allele) WBPaper00040312; (RNAi) WBPaper00041269
- unc-32 (V-type proton ATPase 116 kDa subunit a 1): (RNAi) WBPaper00062277
- daf-2 (Insulin-like receptor subunit beta;Protein kinase domain-containing protein;receptor protein-tyrosine kinase): (allele) WBPaper00035076
- mtm-3 (Phosphatidylinositol-3,5-bisphosphate 3-phosphatase MTMR3): (allele) WBPaper00045661; (RNAi) WBPaper00041695
- epg-6 (Ectopic P granules protein 6): (allele) WBPaper00044390
- hlh-30 (Helix-loop-helix protein 30): (allele) WBPaper00045314; (RNAi) WBPaper00049105

Further genes annotated to more specific terms (32):
- allo-1 (Allophagy receptor allo-1)
- atg-16.1 (Autophagic-related protein 16.1)
- atg-16.2 (Autophagic-related protein 16.2)
- atg-9 (Autophagy-related protein 9)
- C06A6.9 (ncRNA)
- cst-1 (Serine/threonine-protein kinase cst-1 37kDa subunit)
- daf-16 (Forkhead box protein O)
- dlc-1 (Dynein light chain 1, cytoplasmic)
- dut-1 (dUTP diphosphatase)
- epg-7 (Autophagy-related protein 11 C-terminal domain-containing protein)
- fndc-1 (FUN14 domain-containing protein fndc-1)
- hgrs-1 (Hepatocyte growth factor-regulated tyrosine kinase substrate)
- ikke-1 (Inhibitor of nuclear factor kappa-B kinase epsilon subunit homolog 1)
- lgg-3 (Ubiquitin-like protein atg-12)
- malt-1 (Mucosa-associated lymphoid tissue lymphoma translocation protein 1)
- mboa-7 (Membrane-bound acylglycerophosphatidylinositol O-acyltransferase mboa-7)
- mec-12 (Detyrosinated tubulin alpha-3 chain)
- mir-83 (ncRNA)
- mup-4 (Transmembrane matrix receptor MUP-4)
- nhr-49 (NR LBD domain-containing protein;Nuclear hormone receptor family member nhr-49)
- phaf-1 (PHAF1 protein T01G9.2)
- rab-5 (small monomeric GTPase)
- rabx-5 (Rab5 GDP/GTP exchange factor)
- rict-1 (RICTOR_N domain-containing protein;Rapamycin-insensitive companion of mTOR domain-containing protein)
- rme-6 (Receptor-mediated endocytosis protein 6)
- sgk-1 (Serine/threonine-protein kinase sgk-1)
- skn-1 (BZIP domain-containing protein;Protein skinhead-1)
- sphk-1 (Sphingosine kinase 1)
- unc-26 (Synaptojanin)
- unc-52 (Basement membrane proteoglycan;Basement membrane-specific heparan sulfate proteoglycan core protein;Ig-like domain-containing protein)
- utp-20 (DRIM domain-containing protein)
- wrn-1 (ATP-dependent helicase wrn-1)
